Organism: Mus musculus
Source: Enrichr library KOMP2 Mouse Phenotypes 2022
Set type: genes associated with a phenotype
Resource: https://www.mousephenotype.org/

Genes (41):
- Actr5 (ARP5 actin-related protein 5)
- Alg10 (ALG10 alpha-1,2-glucosyltransferase)
- Ankmy2 (ankyrin repeat and MYND domain containing 2)
- Atp1b3 (ATPase, Na+/K+ transporting, beta 3 polypeptide)
- Bmp4 (bone morphogenetic protein 4)
- Chchd1 (coiled-coil-helix-coiled-coil-helix domain containing 1)
- Coq6 (coenzyme Q6 monooxygenase)
- Dennd1a (DENN domain containing 1A)
- Egr1 (early growth response 1)
- Faf2 (Fas associated factor family member 2)
- Fhod3 (formin homology 2 domain containing 3)
- Glmn (glomulin, FKBP associated protein)
- Got2 (glutamatic-oxaloacetic transaminase 2, mitochondrial)
- Grhl2 (grainyhead like transcription factor 2)
- Gxylt1 (glucoside xylosyltransferase 1)
- Hibch (3-hydroxyisobutyryl-Coenzyme A hydrolase)
- Ift43 (intraflagellar transport 43)
- Ift52 (intraflagellar transport 52)
- Ipo9 (importin 9)
- Junb (jun B proto-oncogene, AP-1 transcription factor subunit)
- Mdh2 (malate dehydrogenase 2, NAD (mitochondrial))
- Ndufaf8 (NADH:ubiquinone oxidoreductase complex assembly factor 8)
- Nog (noggin)
- Nr6a1 (nuclear receptor subfamily 6, group A, member 1)
- Nsmce2 (NSE2/MMS21 homolog, SMC5-SMC6 complex SUMO ligase)
- Opa1 (OPA1, mitochondrial dynamin like GTPase)
- Pcgf1 (polycomb group ring finger 1)
- Pcnp (PEST proteolytic signal containing nuclear protein)
- Pdhb (pyruvate dehydrogenase (lipoamide) beta)
- Pgm1 (phosphoglucomutase 1)
- Pigq (phosphatidylinositol glycan anchor biosynthesis, class Q)
- Ppp1r35 (protein phosphatase 1, regulatory subunit 35)
- Rad9a (RAD9 checkpoint clamp component A)
- Slc30a9 (solute carrier family 30 (zinc transporter), member 9)
- Slc35b4 (solute carrier family 35, member B4)
- Slc39a4 (solute carrier family 39 (zinc transporter), member 4)
- Sufu (SUFU negative regulator of hedgehog signaling)
- Tbx20 (T-box 20)
- Tiprl (TIP41, TOR signalling pathway regulator-like (S. cerevisiae))
- Vps29 (VPS29 retromer complex component)
- Zmym2 (zinc finger, MYM-type 2)

Gene set: Abnormal Forebrain Development (MP:0003232)
